Hepatitis C virus RNA-directed RNA polymerase (HCV NS5B)
Therapeutic Target Database, successful target

Gene: HCV NS5B
Synonyms: HCV NS5B; HCV p68
Class: Peptidase
EC number: EC 2.7.7.48
Function: Core protein packages viral RNA to form a viral nucleocapsid, and promotes virion budding. Modulates viral translation initiation by interacting with HCV IRES and 40S ribosomal subunit. Also regulates many host cellular functions such as signaling pathways and apoptosis. Prevents the establishment of cellular antiviral state by blocking the interferon-alpha/beta (IFN-alpha/beta) and IFN-gamma signaling pathways and by inducing human STAT1 degradation. Thought to play a role in virus-mediated cell transformation leading to hepatocellular carcinomas. Interacts with, and activates STAT3 leading to cellular transformation. May repress the promoter of p53, and sequester CREB3 and SP110 isoform 3/Sp110b in the cytoplasm. Also represses cell cycle negative regulating factor CDKN1A, thereby interrupting an important check point of normal cell cycle regulation. Targets transcription factors involved in the regulation of inflammatory responses and in the immune response: suppresses NK-kappaB activation, and activates AP-1. Could mediate apoptotic pathways through association with TNF-type receptors TNFRSF1A and LTBR, although its effect on death receptor-induced apoptosis remains controversial. Enhances TRAIL mediated apoptosis, suggesting that it might play a role in immune-mediated liver cell injury. Seric core protein is able to bind C1QR1 at the T-cell surface, resulting in down-regulation of T-lymphocytes proliferation. May transactivate human MYC, Rous sarcoma virus LTR, and SV40 promoters. May suppress the human FOS and HIV-1 LTR activity. Alters lipid metabolism by interacting with hepatocellular proteins involved in lipid accumulation and storage. Core protein induces up-regulation of FAS promoter activity, and thereby probably contributes to the increased triglyceride accumulation in hepatocytes (steatosis) (By similarity).

Drugs by highest clinical status
Approved: PSI-7977 (modulator); Sofosbuvir + velpatasvir + voxilaprevir (inhibitor)
Phase 2: Setrobuvir (inhibitor); BI 207127 (inhibitor); Valopicitabine dihydrochloride (modulator); INX-189 (inhibitor); Tegobuvir (inhibitor); VX-759 (inhibitor); VX-135 (inhibitor); VX-222 (inhibitor); BMS 791325 (inhibitor); Filibuvir (inhibitor)
Phase 1/2: AT-777
Phase 1: Balapiravir (inhibitor); PPI-383 (inhibitor); ABT-333 (inhibitor); MK-3281 (inhibitor); PSI-938 (inhibitor); GSK-625433 (inhibitor); IDX-189 (inhibitor); GS-6620 (inhibitor); RG-7348 (modulator); MBX-700 (inhibitor); VX-916 (inhibitor); A-837093 (inhibitor); ABT-072 (inhibitor); TMC-647055 (inhibitor); Drug 2878175 (inhibitor); TMC649128 (inhibitor); CC-31244; AT-787
Discontinued in Phase 2: IDX375 (inhibitor); HCV-796 (inhibitor); R7128 (inhibitor)
Discontinued in Phase 1/2: R-803 (modulator)
Discontinued in Phase 1: HCV-086 (inhibitor); JTK-853 (inhibitor); JTK-652 (inhibitor); JTK-109 (inhibitor); RG-7432 (inhibitor); AG-021541 (inhibitor)
Terminated: PSI-6130 (inhibitor); GSK-2485852 (inhibitor); PSI-661 (modulator)
Investigative: A-058 (modulator); GS-9256 + tegobuvir (modulator); PSI 7851 (modulator)
